Organism: Bos taurus
Source: Gene Ontology annotations
Aspect: biological process
Evidence codes: IEA electronic annotation

Genes annotated directly (1):
- ARF6 (ADP ribosylation factor 6): involved in, IEA

GO term: protein localization to cleavage furrow
A process in which a protein is transported to, or maintained in, a location within a cleavage furrow.
Identifier: GO:1905345
Synonyms: protein localisation in cleavage furrow; protein localisation to cleavage furrow; protein localization in cleavage furrow
Parent terms: is a protein localization to membrane; is a protein localization to cell division site; is a protein localization to cell periphery
